microRNA set: Trim2
Species: Mus musculus
Database: miEAA, miRTarBase mature

microRNAs (21):
- mmu-miR-136-5p
- mmu-miR-15a-5p
- mmu-miR-15b-5p
- mmu-miR-16-5p
- mmu-miR-17-5p
- mmu-miR-181a-5p
- mmu-miR-181b-5p
- mmu-miR-181c-5p
- mmu-miR-181d-5p
- mmu-miR-1907
- mmu-miR-1941-3p
- mmu-miR-1952
- mmu-miR-195a-5p
- mmu-miR-322-5p
- mmu-miR-340-5p
- mmu-miR-369-3p
- mmu-miR-374b-5p
- mmu-miR-374c-5p
- mmu-miR-497a-5p
- mmu-miR-503-5p
- mmu-miR-568
